Shortened RR Interval MP:0010507
Mus musculus, Enrichr library MGI Mammalian Phenotype Level 4 2024

Set type: genes associated with a phenotype
Resource: http://www.informatics.jax.org/

Genes (15):
- Fsd2 (fibronectin type III and SPRY domain containing 2)
- Ubr7 (ubiquitin protein ligase E3 component n-recognin 7 (putative))
- Slc22a15 (solute carrier family 22 (organic anion/cation transporter), member 15)
- Prkab1 (protein kinase, AMP-activated, beta 1 non-catalytic subunit)
- Ctif (CBP80/20-dependent translation initiation factor)
- Kin (Kin17 DNA and RNA binding protein)
- Fhod1 (formin homology 2 domain containing 1)
- Gnb2 (guanine nucleotide binding protein (G protein), beta 2)
- Arsj (arylsulfatase J)
- Wdfy1 (WD repeat and FYVE domain containing 1)
- Rrad (Ras-related associated with diabetes)
- Wdr6 (WD repeat domain 6)
- Fam161a (family with sequence similarity 161, member A)
- Cmya5 (cardiomyopathy associated 5)
- Pdcd7 (programmed cell death 7)
